Organism: Homo sapiens
Source: Harmonizome dataset HMDB Metabolites of Enzymes
Set type: metabolite
Association: protein-metabolite associations by manual literature curation
Measurement: association by literature curation

Genes (7):
- CHRNA9 (cholinergic receptor nicotinic alpha 9 subunit)
- CHRNA2 (cholinergic receptor nicotinic alpha 2 subunit)
- CYP3A4 (cytochrome P450 family 3 subfamily A member 4)
- BCHE (butyrylcholinesterase)
- CHRNA10 (cholinergic receptor nicotinic alpha 10 subunit)
- ACHE (acetylcholinesterase (Yt blood group))
- CYP2D6 (cytochrome P450 family 2 subfamily D member 6 (gene/pseudogene))

Gene set: Galantamine
Link: http://www.hmdb.ca/metabolites/HMDB14812
